Left Ventricular Hypertrophy
Homo sapiens, Rat Genome Database disease ontology annotations

Enlargement of the LEFT VENTRICLE of the heart. This increase in ventricular mass is attributed to sustained abnormal pressure or volume loads and is a contributor to cardiovascular morbidity and mortality.

Identifier: DOID:9004616
Synonyms: Increased Left Ventricular Wall Thickness; Left Ventricular Hypertrophies
Parent terms: is a Cardiomegaly
Evidence codes: EXP inferred from experiment; IAGP association of genotype and phenotype; IDA direct assay; IEA electronic annotation; IEP expression pattern; IMP mutant phenotype; ISO sequence orthology

Genes annotated directly (159):
- ABCC9: IAGP from ClinVar PMID:22608503
- ACE: EXP from CTD PMID:8349331; IEA from GAD PMID:15118671; ISO PMID:12131554 | susceptibility, IAGP PMID:17625392 | treatment, IDA PMID:15503682; ISO PMID:10072897; ISO PMID:9344638
- ACE2: ISO PMID:18544849
- ACTA1: EXP from CTD PMID:10601118
- ADAM17: ISO PMID:23850346
- ADGRL4: ISO PMID:22606234
- ADIPOQ (adiponectin, C1Q and collagen domain containing): IEP PMID:22053557
- ADRB1: IEP PMID:8181801; ISO PMID:17143192
- ADRB2: susceptibility, IAGP PMID:17178264
- ADRB3: EXP from CTD PMID:17345787
- AGER: IEP PMID:21470837
- AGT: EXP from CTD PMID:10805403
- AGTR1: susceptibility, IAGP PMID:15612584
- AGTR2: EXP from CTD PMID:20467270
- AHR: EXP from CTD PMID:14644620
- ATP5F1D: treatment, ISO PMID:25738576
- ATP5PF: ISO PMID:25900768
- BAK1: ISO PMID:18993028
- BDKRB1: ISO PMID:12489796
- BDKRB2: ISO PMID:12489796
- BMP10: ISO PMID:17921333
- BRD4: ISO PMID:23939492
- CACNA1G: ISO PMID:14615287
- CAT: ISO PMID:19298531
- CBL: IAGP from ClinVar PMID:17446348
- CCN2: ISO PMID:19707545
- CCND2: ISO PMID:26300251
- CDKN1B: ISO PMID:9321826
- CKB: EXP from CTD PMID:11406506
- CKM: EXP from CTD PMID:11406506
- CMA1: EXP from CTD PMID:14620933; IMP PMID:14620933
- COL1A1: EXP from CTD PMID:11181017
- COL3A1: EXP from CTD PMID:11181017
- COQ7: ISO PMID:17130255
- CRHR2: ISO PMID:11087261
- CROT: ISO PMID:14618266
- CRP: IEP PMID:21076530
- CTF1: IEP PMID:15716706
- CTNNB1: EXP from CTD PMID:29394407
- CYP11B1 (cytochrome P450 family 11 subfamily B member 1): ISO PMID:19349910
- CYP11B2: IAGP PMID:9494027
- DHCR7: IAGP from ClinVar PMID:11241839
- DMD: IAGP from ClinVar PMID:25741868
- DUSP1 (dual specificity phosphatase 1): treatment, ISO PMID:19347983
- DYNC2I1: IAGP from ClinVar PMID:25741868
- ECE1 (endothelin converting enzyme 1): ISO PMID:14627492
- EDN1 (endothelin 1): EXP from CTD PMID:10601118; ISO PMID:10543394 | treatment, ISO PMID:10601118
- EGFR: ISO PMID:12624003
- ENPP1: IAGP PMID:21602183
- ESR2: IAGP PMID:16280269
- EZH2: ISO PMID:23727574
- FGA: IAGP from ClinVar PMID:25741868
- FGFR2: ISO PMID:16549517
- FN1: EXP from CTD PMID:11181017
- FOXO3: ISO PMID:18192848
- FZD2: ISO PMID:8762054
- GAA: EXP from CTD PMID:11328962; IAGP from ClinVar PMID:11071489; IAGP from ClinVar PMID:11949932
- GATA5 (GATA binding protein 5): IAGP from ClinVar PMID:25741868
- GDF15: EXP from CTD PMID:19505289
- GRK2: IEP PMID:15097244; ISO PMID:9618528 | severity, ISO PMID:28759639 | treatment, ISO PMID:26224342
- GSK3A: ISO PMID:17855351
- HBEGF: EXP from CTD PMID:9709397
- HCN2 (hyperpolarization activated cyclic nucleotide gated potassium and sodium channel 2): ISO PMID:19471099
- HCN4: ISO PMID:19471099
- HRH2: EXP from CTD PMID:30310171
- HSD11B1: susceptibility, IAGP PMID:21402901
- JUP: IAGP from ClinVar PMID:23861362
- KCNJ11: ISO PMID:18802029
- KCNK2: ISO PMID:23232841
- KCNQ2: IAGP from ClinVar PMID:25741868
- LDLR: IAGP from ClinVar PMID:16250003
- LEPR: ISO PMID:18469142
- LIFR: ISO PMID:15786720
- MAPK1: treatment, ISO PMID:19298531
- MEF2C: ISO PMID:20041152
- MIPEP: IAGP from ClinVar PMID:25741868
- MIR133A2: ISO from CTD PMID:28751527
- MIR30A: IEP PMID:23326547
- MIR499A: ISO PMID:26859150
- MMP2: ISO PMID:23073243
- MTHFR: susceptibility, IAGP PMID:25664255
- MTOR: EXP from CTD PMID:19289642; ISO PMID:15367823
- MYBPC3: IAGP from ClinVar PMID:11499719; IAGP from ClinVar PMID:12110947; IAGP from ClinVar PMID:15519027; 2 more
- MYC: EXP from CTD PMID:21472269
- MYH6: IAGP from ClinVar PMID:15735645; ISO PMID:2950137 | treatment, ISO PMID:17592507
- MYH7: IAGP from ClinVar PMID:15358028; IAGP from ClinVar PMID:18258667; ISO PMID:2950137
- MYPN: IAGP from ClinVar PMID:25741868
- NEBL: IAGP from ClinVar PMID:25741868
- NF1: IAGP from ClinVar PMID:10712197
- NFATC3: ISO PMID:9568714
- NFATC4: IMP PMID:9568714
- NOS3: ISO PMID:9747440
- NOX4: ISO PMID:23850346
- NPPA (natriuretic peptide A): EXP from CTD PMID:10755198; ISO PMID:16272201; ISO PMID:24013683
- NPPB (natriuretic peptide B): IEP PMID:17118955; ISO PMID:16272201 | treatment, ISO PMID:24013683
- NPR1: ISO PMID:16272201
- NPY: IEP PMID:20543711
- NQO1: treatment, ISO PMID:22990325
- NR3C2: treatment, ISO PMID:22304485
- NUCLEOLIN: ISO PMID:24608397
- PAMR1: EXP from CTD PMID:28751527
- PBRM1: ISO PMID:23702776
- PDE1A: ISO PMID:12834273
- PDE2A (phosphodiesterase 2A): ISO PMID:12834273
- PDE3A (phosphodiesterase 3A): ISO PMID:12834273
- PLAU: ISO PMID:15631996
- PNPLA2: EXP from CTD PMID:35218467
- PPARA: IAGP PMID:11864924
- PPARG (peroxisome proliferator activated receptor gamma): ISO PMID:18360056
- PPARGC1A: ISO PMID:18802029
- PPP3CA: EXP from CTD PMID:18344631; ISO PMID:9568714
- PPP3CB: IDA PMID:16688406; ISO PMID:9568714
- PPP3R1: EXP from CTD PMID:18344631; IAGP PMID:16209992; IDA PMID:16688406
- PPP5C: ISO PMID:20875921
- PRKAG2: IAGP from ClinVar PMID:25741868; IAGP from ClinVar PMID:28492532
- PRKCA: ISO PMID:12619877
- PRKCB: ISO PMID:16900949
- PRKCD: ISO PMID:15532718
- PRKCZ: ISO PMID:16900949
- PRKN: ISO PMID:28522833
- PTEN: ISO PMID:15929827 | treatment, ISO PMID:22609523
- PTGS2 (prostaglandin-endoperoxide synthase 2): ISO PMID:18542928
- PTH: IEP PMID:23168286 | treatment, IDA PMID:22647434
- PTK2 (protein tyrosine kinase 2): ISO PMID:12732587
- PTK2B: ISO PMID:12124218
- PTN: ISO PMID:21224495
- PTPRF: EXP from CTD PMID:28751527
- PYGM: ISO PMID:14618266
- RAC1 (Rac family small GTPase 1): ISO PMID:12642504
- RAPGEF3: ISO PMID:24721545
- RASA1: ISO PMID:24157234
- RELA (RELA proto-oncogene, NF-kB subunit): ISO PMID:18543397
- REN: EXP from CTD PMID:18679781; ISO PMID:22796710
- RHOA: ISO PMID:17316608
- RIT1: IAGP from ClinVar PMID:24033266
- ROCK1: ISO PMID:17316608
- ROCK2 (Rho associated coiled-coil containing protein kinase 2): ISO PMID:17316608
- RPS6KB1: EXP from CTD PMID:19289642
- RYR1: susceptibility, IAGP PMID:21828061
- SHC1: ISO PMID:15998704
- SIRT1: ISO PMID:18192848; ISO PMID:19142216
- SIRT6: EXP from CTD PMID:35798905
- SLC25A4: IEP PMID:16501242
- SLC9A1: ISO PMID:19179646
- SLC9A3: treatment, ISO PMID:24622516
- SMARCA4: IAGP from ClinVar PMID:25741868; ISO PMID:23702776
- SMARCD3: ISO PMID:23702776
- STK11: EXP from CTD PMID:19289642
- TANGO2: IAGP from ClinVar PMID:25741868
- TGM2 (transglutaminase 2): ISO PMID:12702643
- THRA: ISO PMID:17389455
- THRB: ISO PMID:17389455
- TNNC1: IAGP from ClinVar PMID:25351510
- TNNI3: IAGP from ClinVar PMID:25741868
- TNNT2: IAGP PMID:16651346; IAGP from ClinVar PMID:24111713; IAGP from ClinVar PMID:25741868
- UCN: ISO PMID:11087261
- VCAM1: IEP PMID:12172318
- XDH: treatment, IMP PMID:21719783
- XRCC3: susceptibility, IAGP PMID:29626209

Genes annotated directly: IAGP from ClinVar (5):
AFG3L2, JPH2, TTN, DSC2, RMND1

Shown not to apply (1):
- CYP11B2 : no association, IAGP PMID:11275936
